Compound: Nandrolone phenpropionate
Species: Homo sapiens
Database: DSigDB
Evidence: approved drug, PubChem bioassay activity

Targets (3):
- NR3C1 (nuclear receptor subfamily 3 group C member 1): Potency 6.74 uM
- AR (androgen receptor): Potency 0.0019 uM; Ratio Potency (uM) 0.01028 uM; Potency 0.0107 uM
- ESR1 (estrogen receptor 1): Potency 0.1188 uM; Potency 0.674 uM; Ratio Potency (uM) 1.39605 uM
